Organism: Homo sapiens
Source: KEA3, BioGRID 2021 library
Content: binding partners from BioGRID

Interacting proteins (356):
ACTL6B, AFG2A, AFG2B, AGTPBP1, AHCYL1, AHSA1, ANAPC1, ANAPC2, ANAPC7, ANK3, ANKRD28, ANKRD44, ANKRD52, AP4M1, APEX1, APP, ARHGAP5, ARHGEF2, ATP7A, AURKA, BABAM1, BAG6, BCAR1, BCL2L1, BCR,
BICD1, BICD2, BIN1, BIRC6, BNIP2, BORA, BRCA1, BRCA2, BTN1A1, BUB1, BUB1B, C1orf226, C6orf136, CACNG3, CALML5, CAPN2, CARD14, CCDC6, CDC14A, CDC16, CDC20, CDC20B, CDC25C, CDC27, CDC5L,
CDCA5, CDK4, CENPQ, CENPU, CEP104, CEP128, CEP135, CEP162, CEP43, CEP97, CFAP20, CHD1L, CHEK2, CHFR, CIC, CIRBP, CLSPN, CLU, CNTRL, CNTROB, COPS5, CPAP, CSN1S1, CSN2, CSNK1A1,
CTBP1, CTBP2, CTNNB1, CUL2, CUL3, CUL4A, CUL7, CYLD, DBR1, DCAF1, DCAF11, DCAF7, DCTN1, DCTPP1, DDX17, DICER1, DNAAF5, DNAJB9, DNHD1, DNM2, DRICH1, DSC1, DSG1, DVL2, DVL3,
DYNC2I1, EED, EGFR, EGLN3, EIF6, ENTR1, EPS15, EPS15L1, ERCC4, ERCC6L, EVI5, FABP3, FAM131B, FAM53C, FARP2, FBF1, FBN2, FBXL5, FBXO5, FBXO6, FBXW7, FEZ1, FLJ20712, FOXJ1, FOXM1,
FOXO3, FZR1, GAPVD1, GET4, GLB1, GLS, GPRASP2, GTF3C3, GTF3C4, GTF3C5, HDAC2, HMCES, HSF1, HSPA4, IFT43, IFTAP, IKBKB, IKBKG, INTS11, IRS2, ITSN1, IVNS1ABP, JADE1, KAT8, KDM2B,
KIF1A, KIF23, KIF2A, KIF2C, KLF4, KLHL21, KLHL22, KLHL9, KNSTRN, KRABD3, KRAS, LATS1, LCA5, LDLR, LMO4, LPL, LRP5L, LRRK1, LRRK2, LTBR, MAD2L1BP, MAGED1, MAJIN, MAPK6, MAPKAPK2,
MASTL, MAVS, MCM2, MCM3, MCM4, MCM5, MCM6, MCM7, MDM2, MECP2, MED1, MIB1, MIER2, MPP2, MPRIP, MRPL55, MST1R, MTMR14, MTMR3, MTMR4, MUS81, MYC, NDC80, NDUFA10, NEDD1,
NEDD4, NEK7, NFATC2, NHSL2, NIN, NINL, NOS1AP, NR2C2, NRAS, NTRK1, NUAK1, NUDC, ODF2, OFD1, OIP5, OPA6, ORC3, OSBPL6, PAK5, PARP10, PASK, PCM1, PDE4D, PHC2, PIN1,
PITPNA, PLEKHA4, PLK3, PLK4, PPID, PPP2R1A, PPP2R2D, PPP2R5D, PPP6C, PPP6R1, PPP6R2, PPP6R3, PRC1, PRKAR1A, PRKN, PRRC1, PSMA1, PSMA2, PSMA3, PSMA4, PSMA5, PSMA6, PSMA7, PSMB1, PSMB3,
PSMB5, PSMB6, PSMB7, PTEN, PTHLH, PTPN14, PTPRD, RABAC1, RACGAP1, RAD51, RAE1, RAI14, RAP1GAP, RBBP8, RECQL4, RECQL5, RELA, RELCH, REST, RFX3, RGCC, RGPD4, RGS20, RICTOR, RNF126,
RNF2, RPL3, RPP25L, RRM2, RRM2B, RXRA, SACS, SATB2, SCML1, SF3B3, SGO1, SIMC1, SLC25A46, SLX1B, SLX4, SLX4IP, SMC1A, SMC3, SNCA, SNCB, SNW1, SPAG5, SPAG9, SPATA18, SPOUT1,
SREBF1, SRI, SRPX, STAG2, STK26, STK3, STUB1, STXBP4, SUGT1, TANK, TARBP2, TBC1D9, TBK1, TCF25, TMF1, TNFSF11, TNS2, TOP2A, TOPBP1, TOPORS, TP53, TP53BP1, TP53BP2, TP53I3, TP73,
TRAK2, TRIM25, TRIM28, TRIOBP, TSC1, TSC2, TUBA1A, TUBB3, TUBG1, TUT7, UBR5, UPF1, USP11, USP13, USP15, USP16, USP20, USP37, USP7, VAMP4, VCP, VMA22, VRK3, WAPL, WDCP,
WEE1, ZBTB1, ZC3H7A, ZC3HC1, ZNF71, ZSWIM8

Kinase: PLK1 (polo like kinase 1)
